Organism: Mus musculus
Source: miEAA, miRPathDB GO Biological process mature

microRNAs (6):
mmu-miR-148a-3p mmu-miR-148b-3p mmu-miR-152-3p mmu-miR-1960 mmu-miR-378a-3p mmu-miR-509-5p

microRNA set: regulation of acute inflammatory response
